18787207-TableS2
Homo sapiens, Harmonizome dataset GeneSigDB Published Gene Signatures

Study: PMID:18787207
Link: http://genesigdb.org/genesigdb/signaturedetail.jsp?signatureId=18787207-TableS2
Set type: PubMedID
Association: gene-PubMedID associations by PubMedID of publication reporting gene signature
Measurement: association by data aggregation

Genes (733):
AARS1 ABHD1 ACTA1 ACTA2 ACTR3B ADD3 ADGRB2 ADH5 AEBP2 AFF4 AFTPH AGAP1 AGBL5 AGO1 AHDC1 AHNAK AIRE AKAP10 AKAP11 AKAP9 ALG13 ALOX12 ALOX5 ALS2CL ALX4
AMFR ANGEL2 ANKHD1 ANKRD11 ANKRD26 ANO8 ANP32A AP3B2 AP5S1 APLNR APP ARC ARCN1 ARFGEF3 ARGLU1 ARHGAP12 ARID3A ARID5A ARL14EP ARL16 ARL4D ARMC8 ARNT ARPP19 ARRDC4
ASCL2 ATG4C ATP11A ATP11C ATP2A1 ATP2C1 ATP5PD ATP6AP2 ATP6V0A4 AXIN2 AZIN1 B2M B3GAT3 B4GALNT3 BAG3 BAHD1 BAZ1B BAZ2A BCAS2 BCL11A BCL2L14 BCLAF1 BCORL1 BDP1 BET1
BEX1 BICD1 BLOC1S3 BLTP2 BMP1 BOC BPNT1 BRWD1 BTG2 C11orf42 C19orf12 C1D C1QTNF4 C1RL C2orf42 C4B C4orf33 CABIN1 CACNA2D2 CAD CALD1 CALM3 CAMTA1 CAPN1 CASK
CBL CBLL1 CBX3 CBX7 CCDC18 CCDC80 CCDC88A CCNH CCNI CCNJ CD151 CD274 CD2AP CD40 CDC40 CDC50A CDCP1 CDK16 CDK17 CDKL3 CEBPG CEBPZ CECR2 CELF3 CEMIP
CENPC CENPE CENPW CEP192 CEP290 CEP55 CERS4 CETN3 CFAP100 CFAP144P1 CHAC1 CHD5 CHD9 CHLSN CHRNB1 CHUK CIP2A CIPC CIT CKAP4 CKAP5 CLASP1 CLNK CLPB CMC1
CNOT1 CNOT4 COL2A1 COMMD1 COX6C COX7C CRB3 CRKL CROT CRY1 CTIF CTU1 CUL1 CUL5 CWC15 CWC22 CWF19L2 CYP1A1 CYP4A11 DBT DCAF10 DCAF12L2 DCAF7 DCBLD2 DCK
DCUN1D3 DDX10 DDX3X DENND1B DEPDC7 DES DGAT2 DGKH DHFR DHRS7B DIABLO DIAPH1 DLG3 DNAJB6 DNAJC1 DNAJC2 DNM2 DOT1L DPY19L1 DTX4 DUSP11 DUSP18 DUSP8 DYNC2H1 DYNLT3
DYSF EBF1 ECPAS EDEM3 EFNA2 EFNB2 EIF3E EIF3J EIF4A1 EIF4E ELAVL3 ENDOV EP400 EPC1 EPS8 ERBB2 ERCC4 EXOC6 EXOSC9 FAM110A FAM135A FAM171B FAM219A FAM25C FAM32A
FBXO17 FBXO5 FBXW7 FCGBP FDPS FDX1 FGFR1OP2 FGL1 FGR FKBP11 FLNC FLT1 FOXN3 FOXRED2 FRMD4A FSD1L FST FUBP1 FXR1 FZD7 GADD45A GALNT6 GALR2 GAREM1 GAS5
GCLM GCNT1 GFM1 GIGYF2 GNG3 GNL2 GNPDA2 GOLPH3 GOT1L1 GPATCH8 GRAMD1B GSK3B GTF3C6 GTPBP4 GTSE1 GZMM H1-10 H1-4 H2AC8 HAUS6 HCFC1 HDAC11 HDAC4 HDGFL3 HDLBP
HERC1 HERPUD1 HHEX HIC1 HIF3A HLA-A HLA-DQB1 HMGB1 HMGB2 HMGN5 HMGXB4 HNRNPA2B1 HNRNPA3 HNRNPDL HOMER1 HOXC9 HP1BP3 HS3ST1 HSBP1L1 HSPA1A HSPA4 HSPB2 HYCC2 HYPK IBTK
ICA1L ID1 IFITM5 IGF2BP1 IL17RD INSIG2 INTS6 INTS8 IRAK1BP1 IREB2 IST1 ITGB3 ITSN2 IZUMO4 JADE1 JAK3 JUND KAT2B KATNAL1 KCNK9 KDM2A KHDRBS1 KIAA0408 KIF23 KLF15
KLHL24 KLHL42 KLRA1P KRAS KRTAP6-3 LATS1 LATS2 LEO1 LGR5 LIMD1 LIMS1 LMLN LMTK2 LNPK LOXL1 LPAR1 LPO LRFN1 LRP4 LRRC15 LSM14B LSM6 LTB4R2 LUC7L2 LUZP1
MAN1C1 MAP1B MAPK10 MAPRE1 MARCHF3 MARVELD1 MAST4 MATR3 MB21D2 MBD2 MBTPS2 MCEE MCEMP1 MED1 MED17 MESP2 METAP2 MGME1 MICAL2 MIDN MLF1 MLLT1 MOB1A MOB3A MOCOS
MPHOSPH10 MPLKIP MRAS MRPL1 MRPL19 MRPS18C MRPS21 MRPS35 MS4A10 MSN MSX1 MTHFD2 MTIF2 MUS81 MXD4 MYCBP MYCL MYD88 MYNN MYO1E MYSM1 NAP1L1 NAV1 NBEAL1 NCKIPSD
NCOA4 NCOA5 NDUFA6 NDUFA8 NDUFB3 NEDD4 NEK1 NEXMIF NIN NISCH NKAP NLK NOP14 NPAT NR0B1 NR2F2 NR4A2 NSDHL NSG1 NSRP1 NUCKS1 NUCLEOLIN NUDT16 NUMB NUP54
NYAP1 OGG1 ONECUT2 OPLAH OR5H6 OSBP OTOG OTUD7B PABPC1 PAIP2B PAK6 PALB2 PAMR1 PARD3 PAX3 PCBP1 PCBP3 PCDHA1 PCNX1 PCOLCE2 PCTP PDCL3 PDPK1 PEX6 PFDN4
PFDN5 PGF PHF20L1 PHF6 PHTF2 PIAS3 PIGW PINX1 PIP4K2A PJA2 PLAA PLCB4 PLEC PLEKHA2 PLEKHA8 PLK2 PMM2 PNISR PNKD PNPLA3 PNRC2 POGZ POLR1D PPHLN1 PPP1R2
PPP4R3A PPP6R1 PRDM16 PRKAR1A PRP4K PRPF38B PRPF39 PRRC2C PRRT3 PRSS50 PSMC5 PSMD7 PSMG1 PTBP2 PTCH2 PTGES3 PTPRK PUS3 PYY RAB14 RAB28 RAD18 RAI14 RANBP10 RAPGEF6
RASGEF1A RASSF2 RB1CC1 RBM3 RBM5 RCHY1 RDH13 RDX REC114 RGS11 RGS3 RHBDD2 RHOG RICTOR RIF1 RNASEH2B RNF123 RNF141 RNF157 RNF17 RNF216 RNF41 ROCK1 RPA3 RPE
RPGR RPL24 RPRD2 RPS15A RPS21 RPS24 RRBP1 RSRC1 RTF1 RTN4 RXRA S100A10 SAFB2 SALL1 SALL3 SASS6 SAT1 SBF2 SCAF11 SCN1B SCO1 SDC4 SDHAF3 SECISBP2L SEH1L
SEMA6A SENP2 SENP6 SEPSECS SERBP1 SERPINB8 SETBP1 SFSWAP SH2B2 SH2B3 SH3GLB1 SIK3 SLC16A10 SLC19A1 SLC23A1 SLC25A16 SLC25A29 SLC25A44 SLC25A51 SLC29A4 SLC30A1 SLC35A2 SLC35A3 SLC35D3 SLC5A5
SLC5A6 SMC3 SMC4 SMG6 SMIM8 SNCAIP SNRNP200 SNW1 SNX9 SOX11 SOX2 SOX21 SPCS3 SPINT2 SPIRE1 SPMIP4 SPOP SPTBN1 SRFBP1 SRP9 SRSF10 SRSF11 SRSF2 SRSF7 SSB
ST3GAL4 STARD4 STIL STK4 STRBP STX2 STXBP4 SURF6 SUV39H2 SVOP SYCE3 SYF2 SYN1 SYNCRIP TACC3 TAF1D TAF3 TAF7 TAF7L TAF8 TAOK1 TAPBP TAX1BP1 TBL2 TCAF1
TCEAL9 TCIM TCN2 TEDC1 TENM4 TET2 TEX261 TEX30 TFAM TFAP4 TFCP2L1 THAP2 THEM4 THOC2 TIA1 TIMMDC1 TMA7 TMBIM1 TMCC2 TMEM119 TMEM33 TMEM39A TMPRSS2 TMSB10 TMTC2
TNFAIP2 TNRC6B TOLLIP TPR TPRA1 TPRKB TRAM1 TREM2 TRIM55 TRIM59 TRIM8 TRIP4 TRPC4AP TRPM4 TRUB1 TSPYL4 TSR3 TTLL1 TUBB2B TXNL4A UBASH3A UBASH3B UBE2K UBN1 UBR5
UBTD1 UBXN4 UGGT2 UNC13D UNC5B UPF3B UQCRB USP14 USP29 UTP18 UXS1 VAV2 VCPIP1 VEGFA VIRMA VPS39 VTA1 WARS2 WAS WDR62 WDR7 WDR76 WDSUB1 WNK1 XDH
XIAP XYLB YBX3 YEATS4 ZBTB12 ZBTB9 ZC3H15 ZC3H4 ZC3H6 ZDHHC15 ZEB2 ZFAND5 ZFR ZIC2 ZNF175 ZNF24 ZNF280D ZNF282 ZNF318 ZNF367 ZNF397 ZNF426 ZNF442 ZNF560 ZNF595
ZNF616 ZNF638 ZNF665 ZNF707 ZNF729 ZNF800 ZNF830 ZNHIT1
